Organism: Mus musculus
Source: Alliance of Genome Resources curated wild-type expression
Aspect: anatomical structure

Genes expressed here (4):
- Ihh (Indian hedgehog): (TS28, knock-in reporter) PMID:35765931
- Lbx2 (ladybird homeobox 2): (TS28, RNA in situ) PMID:20820887
- Pdcd10 (programmed cell death 10): (TS28, immunohistochemistry) PMID:26386873
- Tgfbr3 (transforming growth factor, beta receptor III): (TS28, immunohistochemistry) PMID:18236212

Structure: follicle cell of preantral follicle
Identifier: EMAPA:38198
Parent terms: is a follicle cell of secondary follicle; part of ovary preantral follicle
